Cell type: Megakaryocyte, Kidney
Species: Mus musculus
Database: CellMarker 2.0
Cell Ontology: CL:0000556
Papers: Representation and relative abundance of cell-type selective markers in whole-kidney RNA-Seq data. Kidney international 2019 (PMID 30826016)
Tissue: Kidney
Condition: normal

Marker genes (8):
- Cxcr4 (C-X-C motif chemokine receptor 4): experiment (PMID 30826016)
- Gp5 (glycoprotein 5 platelet): experiment (PMID 30826016)
- Matk (megakaryocyte-associated tyrosine kinase): experiment (PMID 30826016)
- Cxcr1 (C-X-C motif chemokine receptor 1): experiment (PMID 30826016)
- Itga2b (integrin alpha 2b): experiment (PMID 30826016)
- Pde6b (phosphodiesterase 6B, cGMP, rod receptor, beta polypeptide): experiment (PMID 30826016)
- Slamf1 (signaling lymphocytic activation molecule family member 1): experiment (PMID 30826016)
- Cxcr2 (C-X-C motif chemokine receptor 2): experiment (PMID 30826016)
